Disease: Adams-Oliver syndrome 1
Species: Rattus norvegicus
Database: Rat Genome Database disease ontology annotations
Description: An Adams-Oliver syndrome that has material basis in heterozygous mutation in the ARHGAP31 gene on chromosome 3q13.32-q13.33.
Identifier: DOID:0061344
Synonyms: Adams-Oliver syndrome I; AOS1; APLASIA CUTIS CONGENITA WITH TERMINAL TRANSVERSE LIMB DEFECTS; ARHGAP31-RELATED CONDITION; congenital scalp defects with distal limb reduction anomalies
Parent terms: is a autosomal dominant disease; is a Adams-Oliver syndrome
Evidence codes: ISO sequence orthology

Genes annotated directly (1):
- Arhgap31 (Rho GTPase activating protein 31): ISO from OMIM; ISO from ClinVar PMID:21565291
